Organism: Homo sapiens
Source: miEAA, NPInter mature

microRNAs (48):
- hsa-miR-5590-3p
- hsa-miR-106a-3p
- hsa-miR-96-5p
- hsa-miR-219a-5p
- hsa-miR-495-3p
- hsa-miR-488-3p
- hsa-miR-323a-3p
- hsa-miR-224-5p
- hsa-miR-340-5p
- hsa-miR-154-3p
- hsa-miR-181b-3p
- hsa-miR-20b-3p
- hsa-miR-326
- hsa-miR-489-3p
- hsa-miR-7153-5p
- hsa-miR-410-3p
- hsa-miR-485-3p
- hsa-miR-5688
- hsa-miR-4262
- hsa-miR-449a
- hsa-miR-4429
- hsa-miR-382-5p
- hsa-miR-384
- hsa-miR-378h
- hsa-miR-379-3p
- hsa-miR-34c-5p
- hsa-miR-106b-3p
- hsa-miR-449b-3p
- hsa-miR-582-3p
- hsa-miR-182-3p
- hsa-miR-490-3p
- hsa-miR-320d
- hsa-miR-320c
- hsa-miR-142-3p
- hsa-miR-374c-5p
- hsa-miR-136-3p
- hsa-miR-526b-3p
- hsa-miR-369-3p
- hsa-miR-93-3p
- hsa-miR-6835-3p
- hsa-miR-320b
- hsa-miR-543
- hsa-miR-519d-3p
- hsa-miR-330-3p
- hsa-miR-152-3p
- hsa-miR-1271-3p
- hsa-miR-3529-5p
- hsa-miR-144-3p

microRNA set: NONHSAG009416
